VEMURAFENIB
Homo sapiens, DGIdb

Targets (34):
- ABCB1 (ATP binding cassette subfamily B member 1): PharmGKB
- AKT1 (AKT serine/threonine kinase 1): CIViC
- AKT3 (AKT serine/threonine kinase 3): CIViC
- ATXN1L (ataxin 1 like): CIViC
- BRAF (B-Raf proto-oncogene, serine/threonine kinase): activator, inhibitor; CGI, CIViC, COSMIC, CancerCommons, ChEMBL, ClearityFoundationBiomarkers, ClearityFoundationClinicalTrial, DTC, DoCM, FDA, GuideToPharmacology, JAX-CKB, MyCancerGenome, MyCancerGenomeClinicalTrial, OncoKB, PharmGKB, TALC, TTD, TdgClinicalTrial
- CBL (Cbl proto-oncogene): JAX-CKB
- CDKN2A (cyclin dependent kinase inhibitor 2A): CIViC, JAX-CKB
- CIC (capicua transcriptional repressor): CIViC
- CYP1A2 (cytochrome P450 family 1 subfamily A member 2): PharmGKB
- CYP3A4 (cytochrome P450 family 3 subfamily A member 4): PharmGKB
- FGFR2 (fibroblast growth factor receptor 2): JAX-CKB
- HRAS (HRas proto-oncogene, GTPase): PharmGKB
- KEAP1 (kelch like ECH associated protein 1): JAX-CKB
- KRAS (KRas proto-oncogene, GTPase): PharmGKB
- MAP2K1 (mitogen-activated protein kinase kinase 1): CGI, CIViC, DoCM, JAX-CKB
- MAP2K2 (mitogen-activated protein kinase kinase 2): CIViC
- MET (MET proto-oncogene, receptor tyrosine kinase): CGI, CIViC
- MITF (melanocyte inducing transcription factor): CIViC
- NF1 (neurofibromin 1): CGI, CIViC
- NRAS (NRAS proto-oncogene, GTPase): CGI, CIViC, JAX-CKB, PharmGKB
- PIK3CA (phosphatidylinositol-4,5-bisphosphate 3-kinase catalytic subunit alpha): CIViC, JAX-CKB
- PIK3R2 (phosphoinositide-3-kinase regulatory subunit 2): CIViC
- PREX2 (phosphatidylinositol-3,4,5-trisphosphate dependent Rac exchange factor 2): CIViC
- PTEN (phosphatase and tensin homolog): CIViC, JAX-CKB
- RAC1 (Rac family small GTPase 1): CIViC
- RAF1 (Raf-1 proto-oncogene, serine/threonine kinase): inhibitor; GuideToPharmacology
- RB1 (RB transcriptional corepressor 1): JAX-CKB
- SOX10 (SRY-box transcription factor 10): CIViC
- STAG2 (STAG2 cohesin complex component): CIViC
- STAG3 (STAG3 cohesin complex component): CIViC
- TET2 (tet methylcytosine dioxygenase 2): JAX-CKB
- TF (transferrin): CIViC
- TP53 (tumor protein p53): JAX-CKB
- YES1 (YES proto-oncogene 1, Src family tyrosine kinase): DTC
